# PD227572

Organism: Homo sapiens
Source: Probes & Drugs

Targets (4):
- KMT2A (lysine methyltransferase 2A): biochemical pActivity 5.3
- MEN1 (menin 1): biochemical pActivity 5.3
- NPC1 (NPC intracellular cholesterol transporter 1): biochemical pActivity 5.8
- RAB9A (RAB9A, member RAS oncogene family): biochemical pActivity 6.05
